Organism: Danio rerio
Source: Gene Ontology annotations
Aspect: molecular function
Evidence codes: IDA direct assay; ISS sequence or structural similarity

Genes annotated directly (3):
- hsd11b1la: enables, ISS PMID:15358559
- hsd17b1: enables, IDA PMID:17467981
- hsd17b2: enables, ISS PMID:15358559

Shown not to apply (1):
- hsdl1: enables, IDA PMID:19026618

Further genes annotated to more specific terms (13):
- cyp17a1 (cytochrome P450 family 17 subfamily A member 1)
- dhrs11a
- dhrs11b.1
- dhrs11b.2
- hsd11b2
- hsd17b12a
- hsd17b12b
- hsd17b3
- hsd3b1
- nsdhl
- srd5a2b (steroid-5-alpha-reductase, alpha polypeptide 2b)
- srd5a3
- zmp:0000001048 (zmp:0000001048)

GO term: steroid dehydrogenase activity
Catalysis of an oxidation-reduction (redox) reaction in which one substrate is a sterol derivative.
Identifier: GO:0016229
Parent terms: is a oxidoreductase activity
Child terms with annotated genes: steroid dehydrogenase activity, acting on the CH-OH group of donors, NAD or NADP as acceptor (13); steroid dehydrogenase activity, acting on the CH-CH group of donors (2)
